MARK4 (microtubule affinity regulating kinase 4)
Homo sapiens, KEA3, Cheng.PPI library

Content: binding partners compiled by Cheng and colleagues

Interacting proteins (40):
- PRKCG (protein kinase C gamma)
- DOCK7 (dedicator of cytokinesis 7)
- YWHAZ (tyrosine 3-monooxygenase/tryptophan 5-monooxygenase activation protein zeta)
- NEDD4 (NEDD4 E3 ubiquitin protein ligase)
- YWHAH (tyrosine 3-monooxygenase/tryptophan 5-monooxygenase activation protein eta)
- HPS6 (HPS6 biogenesis of lysosomal organelles complex 2 subunit 3)
- RNF41 (ring finger protein 41)
- PNMA1 (PNMA family member 1)
- HGS (hepatocyte growth factor-regulated tyrosine kinase substrate)
- PARD6G (par-6 family cell polarity regulator gamma)
- MYH9 (myosin heavy chain 9)
- KCTD20 (potassium channel tetramerization domain containing 20)
- PPP2CB (protein phosphatase 2 catalytic subunit beta)
- MYBBP1A (MYB binding protein 1a)
- ACTA1 (actin alpha 1, skeletal muscle)
- MAPT (microtubule associated protein tau)
- TUBA4A (tubulin alpha 4a)
- HSPA4 (heat shock protein family A (Hsp70) member 4)
- PRKCI (protein kinase C iota)
- PNMA2 (PNMA family member 2)
- ARHGEF2 (Rho/Rac guanine nucleotide exchange factor 2)
- TUBB (tubulin beta class I)
- MTCL1 (microtubule crosslinking factor 1)
- USP21 (ubiquitin specific peptidase 21)
- SMARCA4 (SWI/SNF related BAF chromatin remodeling complex subunit ATPase 4)
- CDC42 (cell division cycle 42)
- MAP2 (microtubule associated protein 2)
- MAP4 (microtubule associated protein 4)
- TUBG1 (tubulin gamma 1)
- CYFIP2 (cytoplasmic FMR1 interacting protein 2)
- TUBA1A (tubulin alpha 1a)
- PARD6A (par-6 family cell polarity regulator alpha)
- MYH10 (myosin heavy chain 10)
- YWHAB (tyrosine 3-monooxygenase/tryptophan 5-monooxygenase activation protein beta)
- PRNP (prion protein (Kanno blood group))
- MTCL2 (microtubule crosslinking factor 2)
- CYFIP1 (cytoplasmic FMR1 interacting protein 1)
- MYO18A (myosin XVIIIA)
- PPP2R1A (protein phosphatase 2 scaffold subunit Aalpha)
- USP7 (ubiquitin specific peptidase 7)
